Organism: Drosophila melanogaster
Source: FlyEnrichr library GO Molecular Function 2018
Set type: genes annotated to a Gene Ontology molecular function

Genes (28):
- FASN1 (Fatty acid synthase 1)
- CPT2 (Carnitine palmitoyltransferase 2)
- nes (nessy)
- ChAT (Choline acetyltransferase)
- Lipt1 (Lipoyltransferase 1)
- Elp3 (Elongator complex protein 3)
- Charon (charon)
- Lipt2 (Lipoyl(octanoyl) transferase 2)
- CG5122 (uncharacterized protein)
- beg (bad egg)
- frj (farjavit)
- por (porcupine)
- oys (oysgedart)
- Zdhhc8 (Zinc finger DHHC-type containing 8)
- CG5265 (uncharacterized protein)
- CROT (Carnitine O-octanoyltransferase)
- mdy (midway)
- CG8112 (uncharacterized protein)
- FASN2 (Fatty acid synthase 2)
- rasp (rasp)
- Taz (Tafazzin)
- schlank (schlank)
- CG5880 (uncharacterized protein)
- whd (withered)
- eco (Establishment of cohesion)
- CRAT (Carnitine O-Acetyl-Transferase)
- Dbct (Dihydrolipoamide branched chain transacylase E2)
- LPCAT (Lysophosphatidylcholine acyltransferase)

Gene set: transferase activity, transferring acyl groups other than amino-acyl groups (GO:0016747)
